Phenotype: 4-Hydroxyphenylpyruvic aciduria
Species: Homo sapiens
Database: Human Phenotype Ontology gene annotations
Description: Increased relative concentration of 4-hydroxyphenylpyruvic acid in the urine.
Identifier: HP:0003161
Synonyms: Hydroxyphenylpyruvic aciduria
Parent terms: is a Elevated urinary carboxylic acid

Genes with this phenotype in their diseases (3):
- HPD (4-hydroxyphenylpyruvate dioxygenase): Tyrosinemia type 3 (ORPHA:69723, frequent); tyrosinemia type III (OMIM:276710, 4/4); hawkinsinuria (OMIM:140350, 2/2); 1 more
- TAT (tyrosine aminotransferase): tyrosinemia type II (OMIM:276600)
- TFAM (transcription factor A, mitochondrial): mitochondrial DNA depletion syndrome 15 (hepatocerebral type) (OMIM:617156, 1/2)
